GO term: G protein-coupled receptor activity
Species: Candida tropicalis MYA-3404
Database: Gene Ontology annotations
Description: Combining with an extracellular signal and transmitting the signal across the membrane by activating an associated G-protein; promotes the exchange of GDP for GTP on the alpha subunit of a heterotrimeric G-protein complex.
Identifier: GO:0004930
Synonyms: G protein coupled receptor activity; G protein linked receptor activity; G-protein coupled receptor activity; G-protein linked receptor activity; GPCR activity; ligand-dependent GPCR activity
Parent terms: is a transmembrane signaling receptor activity
Child terms with annotated genes: G protein-coupled peptide receptor activity (2); pheromone receptor activity (2)
Aspect: molecular function
Evidence codes: IEA electronic annotation

Genes annotated directly (1):
- GPR1 (Gpr1p): enables, IEA

Further genes annotated to more specific terms (2):
STE2, STE3
